GO term: polyamine biosynthetic process
Species: Bos taurus
Database: Gene Ontology annotations
Description: The chemical reactions and pathways resulting in the formation of polyamines, any organic compound containing two or more amino groups.
Identifier: GO:0006596
Synonyms: polyamine anabolism; polyamine biosynthesis; polyamine formation; polyamine synthesis
Parent terms: is a polyamine metabolic process; is a biogenic amine biosynthetic process
Child terms with annotated genes: spermine biosynthetic process (3); spermidine biosynthetic process (2); putrescine biosynthetic process (4)
Aspect: biological process
Evidence codes: IEA electronic annotation; ISS sequence or structural similarity

Genes annotated directly (1):
- SAT1 (spermidine/spermine N1-acetyltransferase 1): involved in, ISS; IEA

Genes annotated directly: involved in, IEA (5):
- AZIN1 (antizyme inhibitor 1)
- AZIN2 (antizyme inhibitor 2)
- F1MXF0
- ODC1 (ornithine decarboxylase 1)
- SRM (spermidine synthase)

Shown not to apply (1):
- SAT2 (spermidine/spermine N1-acetyltransferase family member 2): involved in, ISS

Further genes annotated to more specific terms (3):
PAOX SMS AMD1
